Organism: Drosophila melanogaster
Source: FlyEnrichr library GO Cellular Component 2018
Set type: genes annotated to a Gene Ontology cellular component

Genes (163):
SmF, l(1)10Bb, nito, Sf3b3, Sf3a2, Slu7, SNRPG, CG15747, Prp18, Rack1, Ars2, Moca-cyp, Rbp1-like, Srrm234, Prp38, CG8079, B52, Brr2, CG11808, Usp39, CG2931, SmD3, CG1677, CG6015, Dim1,
Pabp2, Prp3, Zn72D, Cdc5, snRNP-U1-70K, CG7483, Prp6, Ref1, Sf3a1, CG1965, CG44249, CG3294, aub, CG4119, Prp31, Bin1, CG17764, CG10418, fand, SmE, CG7564, CG10466, Prp16, l(2)37Cb, Tango4,
qkr58E-1, exu, Smu1, Pep, Prp40, beag, Imp, CG2063, lost, LSm3, tra2, CG9344, abs, CG1622, Prp4k, Sf3b6, Bx42, nonA-l, CG5808, sqd, Sf3b5, rump, Bug22, CG2685, tbrd-1,
Prp19, SmD2, Mfap1, sip1, CG6686, Phf5a, CG8833, Spf45, CG10333, CG5641, ncm, snf, nonA, pAbp, Hel25E, Syp, Spf30, CG13625, CG31922, CG42724, Caper, cyp33, Prp8, Prp5, CG14641,
CG30122, Aptx, SF1, CG31368, CG3225, CG12343, Sf3b2, rin, crn, CG4849, CG17266, U2af38, hoip, hfp, CG4935, PQBP1, CG9667, Cypl, noi, mdlc, LSm7, Cbp80, CG6610, CG10907, Srp54,
Pnn, pea, Veneno, Neos, SmD1, ymp, Cdc2rk, U4-U6-60K, CG3436, U2af50, kin17, Sf3b1, CG6209, CG17187, BCAS2, CG2021, Rm62, c12, x16, Cbp20, Spx, ytr, U2A, barc, SF2,
yps, SmB, lark, CG4291, mago, Dhx15, CG4887, Hsc70-4, Cdc27, Acn, CG11964, REG, Srrm1

Gene list: spliceosomal complex (GO:0005681)
